PC(20:2(11Z,14Z)/22:1(13Z))
Homo sapiens, Harmonizome dataset HMDB Metabolites of Enzymes

Link: http://www.hmdb.ca/metabolites/HMDB08349
Set type: metabolite
Association: protein-metabolite associations by manual literature curation
Measurement: association by literature curation

Genes (77):
ABCB4 APOA5 ARFGAP1 ATP10A ATP10B ATP10D ATP11A ATP11B ATP11C ATP8A1 ATP8A2 ATP8B1 ATP8B2 ATP8B3 ATP8B4 ATP9A BDH1 CEPT1 CHKA CHPT1 CLC LCAT LPCAT1 LPCAT2 LPCAT3
LRAT LYPLA1 LYPLA2 MOGAT2 PCTP PCYT1A PCYT1B PEBP1 PEBP4 PEMT PITPNA PITPNB PITPNM1 PITPNM2 PITPNM3 PLA2G10 PLA2G12A PLA2G12B PLA2G15 PLA2G1B PLA2G2A PLA2G2C PLA2G2D PLA2G2E PLA2G2F
PLA2G3 PLA2G4A PLA2G4B PLA2G4C PLA2G4D PLA2G4E PLA2G4F PLA2G5 PLA2G6 PLB1 PLCD3 PLD1 PLD2 PLD3 PLD4 PLD6 PLSCR1 PLSCR2 PLSCR3 PLSCR4 PLSCR5 PLTP PNPLA6 PTDSS1 SCGB1A1
SGMS1 SGMS2
